Organism: Homo sapiens
Source: Probes & Drugs

Targets (4):
- XK (X-linked Kx blood group antigen, Kell and VPS13A binding protein): biochemical pActivity 4.59
- METTL14 (methyltransferase 14, N6-adenosine-methyltransferase non-catalytic subunit): biochemical pActivity 5.26
- IDO1 (indoleamine 2,3-dioxygenase 1): biochemical pActivity 5.2
- METTL3 (methyltransferase 3, N6-adenosine-methyltransferase complex catalytic subunit): biochemical pActivity 5.26

Compound: COPTISINE
